GO term: detoxification of zinc ion
Species: Escherichia coli K-12
Database: Gene Ontology annotations
Description: Any process that reduces or removes the toxicity of zinc ion. These include transport of zinc away from sensitive areas and to compartments or complexes whose purpose is sequestration of zinc ion.
Identifier: GO:0010312
Parent terms: is a detoxification of inorganic compound; part of stress response to zinc ion
Aspect: biological process
Evidence codes: IMP mutant phenotype

Genes annotated directly (1):
- zntA (Zn(2(+))/Cd(2(+))/Pb(2(+)) exporting P-type ATPase): acts upstream of or within, IMP PMID:9405611
